Organism: Homo sapiens
Source: Enrichr library ARCHS4 TFs Coexp
Set type: genes whose expression correlates most with the named gene across public RNA-seq samples
Resource: http://amp.pharm.mssm.edu/archs4

Genes (299):
ACAP1, ACCS, ACSM3, ACSS1, ADAM28, ADAM8, ADPGK, AIF1, ANGPT1, ANP32B, APBB1IP, ARHGAP25, ARHGAP27, ARHGAP4, ARHGAP45, ARHGAP9, ARHGDIB, ARL6IP4, ARMH1, ARPC1B, ARRB2, ATG16L2, ATP2A3, ATP8B4, AVP,
BMI1, BST1, BST2, BTK, C11orf21, C19orf38, C1orf162, CALHM6, CARD19, CARD8, CARD9, CAT, CBFA2T3, CD164, CD244, CD34, CD37, CD53, CD74, CDC37P1, CDK6, CEACAM4, CERKL, CHST13, CITED2,
CNOT8, CNPY3, CNTRL, COMMD7, COMT, CPA3, CPPED1, CPXM1, CREG1, CTD-2545M3.6, CYBA, CYTL1, DEF6, DGKZP1, DOCK2, DOCK8, DOK1, DOK3, DPEP2, DPP7, DUS3L, DUX4L50, DYNLT5, DYTN, EGFL7,
EIF3E, ELK3, ELMO1, EMID1, ERG, ERLIN1, ETS2, ETV6, EVI2B, FAM117A, FAM30B, FAM30C, FAM78A, FAM8A1, FCHO1, FCHSD2, FERMT3, FES, FLI1, FLT3, FMNL1, FPGS, GAB3, GAPT, GATA1,
GATA2, GBGT1, GFI1B, GHDC, GMFG, GNA15, GOLGA8J, GOLGA8N, GPSM3, GRK2, GSDMD, GSTK1, GTF3A, GYPC, HACD4, HAUS4, HCLS1, HENMT1, HEXD, HLA-DMA, HLA-E, HMG20B, HOXA9, HSD17B11, HSH2D,
ICAM2, ICAM3, IDH2, IGHJ1, IGHJ2P, IGHJ3, IL18, INKA1, INPP5D, IQGAP2, IRAK3, IRF5, ITGA4, ITSN2, KCNA3, KCNAB2, LAIR1, LAPTM5, LAT2, LGALS9, LIMD2, LMO2, LOC440461, LPCAT2, LRCH4,
LRRC75A, LST1, LYL1, LYN, LYSMD2, MACROH2A1, MAN2A2, MAP4K2, MAPK14, MAPKAPK3, MAT2A, MAX, MBOAT7, METTL18, MFNG, MFSD1, MPL, MPP1, MRTFA, MSRB3, MYB, MYD88, MYO15B, N4BP2L1, NAPRT,
NCF4, NCKAP1L, NFATC2, NMI, NOP53, NRIP1, NRROS, ORAI1, P2RX1, P2RY8, PARVG, PECAM1, PIK3AP1, PIK3CG, PIM1, PKN3, PLCB2, PLEK, PLEKHA3P1, PNRC1, PPM1F, PRAM1, PRKCB, PRKG2, PRSS21,
PRSS57, PSMB10, PTGER2, PTPN6, PTPRCAP, PYCARD, RAB37, RAB8A, RAC2, RARRES2P1, RASGRP2, RASSF1, RCSD1, RGL4, RGS14, RGS19, RHOG, RIN3, RNASET2, RNF130, RNF220, RP11-420K14.2, RPS2P28, RPS2P46, RPS3A,
RPS3AP39, RPS6, RTP4, RUNX1, S1PR4, SASH3, SCAMP2, SCARF1, SCCPDH, SELL, SEPTIN6, SERPINB1, SETDB2, SH2D3C, SHKBP1, SIPA1, SIRPB2, SLC17A9, SLC39A3, SLC40A1, SLFN11, SMAP2, SMIM24, SNTB1, SNX20,
SOCS2, SPI1, SPINK2, SPN, SPNS3, SRSF9, STAG3L3, STAT5A, STING1, STK32C, STXBP2, SYK, SYTL1, TACC3, TAGAP, TAGLN2, TAL1, TALDO1, TBC1D10C, TBXAS1, TESMIN, TESPA1, TET2, TFEC, THEMIS2,
TKFC, TMC8, TMEM220, TNFSF12-TNFSF13, TNFSF13, TPP1, TPT1, TRPC2, TRPV2, TSC22D3, TSPAN32, TTC24, TYK2, UBA7, UCN, UNC13D, VAMP8, VSIR, WAS, WIPF1, WRNIP1, ZFAND2B, ZFP36L2, ZYX

Set: HHEX human tf ARCHS4 coexpression
